# iron-sulfur cluster binding

Organism: Caenorhabditis elegans
Source: Gene Ontology annotations
Aspect: molecular function
Evidence codes: IBA biological aspect of ancestor; IEA electronic annotation; ISS sequence or structural similarity

Binding to an iron-sulfur cluster, a combination of iron and sulfur atoms.

Genes annotated directly (2):
- nubp-1 (Cytosolic Fe-S cluster assembly factor NUBP1 homolog): enables, IEA; ISS; IBA
- T12D8.10 (BolA family protein): enables, IBA

Genes annotated directly: enables, IEA (21):
moc-5, dpyd-1, Y54G11A.9, nuo-5, elpc-3, nduf-7, gad-3, W07E11.1, Y92H12BL.1, F25B5.5, lias-1, let-721, sdhb-1, T20B12.7, F15E6.6, F49H6.5, iscu-1, xdh-1, nfu-1, fdx-2, Y39B6A.3

Further genes annotated to more specific terms (16):
cisd-3.2, ndus-8, F20D6.11, rtel-1, aco-1, frh-1, aco-2, daf-36, nuo-1, cisd-1, isp-1, dph-1, dph-2, Y92H12BL.4, cisd-3.1, Y32H12A.6

Identifier: GO:0051536
Synonyms: Fe/S binding; iron sulfur cluster binding; iron sulphur cluster binding; iron-sulphur cluster binding
Parent terms: is a metal cluster binding
Child terms with annotated genes: 2 iron, 2 sulfur cluster binding (17); 3 iron, 4 sulfur cluster binding (1); 4 iron, 4 sulfur cluster binding (19)
